microRNA set: striated muscle atrophy (GO:0014891)
Species: Homo sapiens
Database: miEAA, GO Annotations indirect mature

microRNAs (31):
hsa-miR-1304-5p, hsa-miR-558, hsa-miR-4747-5p, hsa-miR-603, hsa-miR-6133, hsa-miR-6728-3p, hsa-miR-1226-5p, hsa-miR-6834-5p, hsa-miR-6805-3p, hsa-miR-9500, hsa-miR-5691, hsa-miR-26b-5p, hsa-miR-3126-5p, hsa-miR-6828-3p, hsa-miR-6734-5p, hsa-miR-124-3p, hsa-miR-103b, hsa-miR-584-3p, hsa-miR-6129, hsa-miR-4533, hsa-miR-8080, hsa-miR-767-3p, hsa-miR-3194-3p, hsa-miR-6127, hsa-miR-335-5p,
hsa-miR-6875-5p, hsa-miR-6130, hsa-miR-5196-5p, hsa-miR-548an, hsa-miR-8485, hsa-miR-4510
